# GP1BA

Organism: Homo sapiens
Source: miEAA, miRTarBase mature

microRNAs (2):
hsa-miR-10a-5p, hsa-miR-10b-5p
